microRNA set: HIGD1A
Species: Homo sapiens
Database: miEAA, miRTarBase mature

microRNAs (21):
- hsa-miR-922
- hsa-miR-4291
- hsa-miR-1277-5p
- hsa-miR-15a-5p
- hsa-miR-3619-5p
- hsa-miR-1301-3p
- hsa-miR-15b-5p
- hsa-miR-761
- hsa-miR-497-5p
- hsa-miR-1-3p
- hsa-miR-450b-5p
- hsa-miR-424-5p
- hsa-miR-3074-3p
- hsa-miR-106a-3p
- hsa-miR-214-3p
- hsa-miR-545-3p
- hsa-miR-3617-3p
- hsa-miR-16-5p
- hsa-miR-6838-5p
- hsa-miR-548p
- hsa-miR-195-5p
